# Hepatoma_cell

Organism: Homo sapiens
Source: Enrichr library Jensen TISSUES
Set type: genes or proteins expressed in a tissue or cell type
Resource: http://tissues.jensenlab.org/

Genes (241):
ABCA5 ABCB6 ABHD6 ABI1 ACACA ACSL5 ACSS3 ACTBL2 ALKBH5 ANAPC5 ANKRD50 AP5M1 APOF ARHGEF28 ARMC10 ASNSD1 ATIC ATP13A1 ATP9A AZI2 BFAR BRAF C9orf78 CACYBP CAD
CADPS2 CALML5 CASZ1 CAV2 CCAR1 CCDC40 CCT3 CCT7 CEP290 CEP85 CHD7 CHP2 CLTC COP1 CORO7 CORO7-PAM16 CPSF3 CRTC3 CTAG2 CWC22 CWC25 CYFIP1 DCAF11 DCAF12 DDX31
DGCR8 DGKD DHRS2 DHX33 DNAJA3 DNM1L DPP8 DTD1 DTL ECD ECI2 EHD4 EIF2B3 EIF2D EIF3A EIF3M ELMOD3 ENGASE EPAS1 ERMP1 ESRP2 ESYT1 FASTKD4 FBXO11 FBXO45
FERMT1 FNBP1L FOCAD G2E3 GABPB1 GBA1 GCC1 GPR35 GTF3C3 GZF1 H2BC17 HAVCR2 HAX1 HBP1 HCFC1 HDAC10 HDDC2 HDGF HEATR3 HEATR6 HIF1A HLF HMGA2 IFI27L2 IFT46
IGHMBP2 INO80D INTS3 ISYNA1 KARS1 KLF11 KLHDC2 KLHL21 KPNA1 KPNA2 KRABD4 KYNU LGALS1 LIMA1 LIMK2 LMBR1 LONRF1 LRRC47 MAD2L1 MAGEC2 MAP1LC3B MAP3K8 MAPK14 MAPK3 MAPK7
MB21D2 MED15 MET MIOS MKS1 MRPL50 MSL3 MTDH MVK MYO5C NIN NOB1 NOC3L NOL9 NPAS1 NR1I2 NR5A2 NRF1 NSUN5 OGT P3H4 PARD3 PCIF1 PCSK6 PHF20
POLD1 PON3 PPAT PRMT5 PRPSAP1 PSD3 PSMC4 PSMC5 PTBP1 PXYLP1 PYROXD1 QARS RABEP2 RBBP6 RBM15 RC3H2 RETSAT RFC1 RIOK2 RNF128 RNF19A RNF43 RNF8 RPL28 RPL7
RPS12 RTCB RYR3 SART3 SCAP SEC11A SERPINB3 SESN2 SINHCAF SLA2 SLC22A9 SLC25A29 SLC38A2 SLC38A4 SLC38A5 SLC66A1 SMIM7 SMOX SORBS2 SRP14 SRSF11 SUGT1 SUPT16H SYBU TASP1
TBC1D8B TESK1 TEX10 TFAM TFDP3 TMEM139 TMEM176A TP73 TPR TPTE TPX2 TSR1 TUFT1 UBR4 URI1 USP47 USP48 UTP6 VARS1 VIM VPS54 WBP1L WDCP WDR82 YKT6
YWHAG YWHAQ ZBTB14 ZC4H2 ZDHHC7 ZFHX3 ZFR ZNF211 ZNF322 ZNF396 ZNF397 ZNF407 ZNF574 ZNF621 ZNHIT6 ZW10
